resistance to chemicals: increased (melphalan)
Saccharomyces cerevisiae S288C, Saccharomyces Genome Database phenotype annotations

Parent terms: is a resistance to chemicals: increased

Genes whose perturbation gives this phenotype (29):
- MSW1 (tryptophan--tRNA ligase MSW1): null, homozygous diploid, competitive growth PMID:16738548
- YNL184C (uncharacterized protein): null, homozygous diploid, competitive growth PMID:16738548
- HMI1 (ATP-dependent 3'-5' DNA helicase): null, homozygous diploid, competitive growth PMID:16738548
- GTF1 (glutamyl-tRNA(Gln) amidotransferase subunit F): null, homozygous diploid, competitive growth PMID:16738548
- GEP4 (phosphatidylglycerophosphatase): null, homozygous diploid, competitive growth PMID:16738548
- AEP2 (Aep2p): null, homozygous diploid, competitive growth PMID:16738548
- IRC19 (Irc19p): null, homozygous diploid, competitive growth PMID:16738548
- MRPS28 (mitochondrial 37S ribosomal protein uS15m MRPS28): null, homozygous diploid, competitive growth PMID:16738548
- PET309 (Pet309p): null, homozygous diploid, competitive growth PMID:16738548
- MRPL17 (mitochondrial 54S ribosomal protein mL46 MRPL17): null, homozygous diploid, competitive growth PMID:16738548
- RSM19 (mitochondrial 37S ribosomal protein uS19m RSM19): null, homozygous diploid, competitive growth PMID:16738548
- AIM10 (putative proline--tRNA ligase AIM10): null, homozygous diploid, competitive growth PMID:16738548
- MDM35 (Mdm35p): null, homozygous diploid, competitive growth PMID:16738548
- PDA1 (pyruvate dehydrogenase (acetyl-transferring) subunit E1 alpha): null, homozygous diploid, competitive growth PMID:16738548
- MRPL31 (mitochondrial 54S ribosomal protein mL60 MRPL31): null, homozygous diploid, competitive growth PMID:16738548
- PDX3 (pyridoxamine-phosphate oxidase PDX3): null, homozygous diploid, competitive growth PMID:16738548
- ABF2 (DNA-binding protein ABF2): null, homozygous diploid, competitive growth PMID:16738548
- SLM5 (asparagine--tRNA ligase SLM5): null, homozygous diploid, competitive growth PMID:16738548
- MRPL7 (mitochondrial 54S ribosomal protein uL5m MRPL7): null, homozygous diploid, competitive growth PMID:16738548
- ACE2 (DNA-binding transcription factor ACE2): null, homozygous diploid, competitive growth PMID:16738548
- MRP2 (mitochondrial 37S ribosomal protein uS14m MRP2): null, homozygous diploid, competitive growth PMID:16738548
- YIL060W (uncharacterized protein): null, homozygous diploid, competitive growth PMID:16738548
- RML2 (mitochondrial 54S ribosomal protein uL2m RML2): null, homozygous diploid, competitive growth PMID:16738548
- YMR193C-A: null, homozygous diploid, competitive growth PMID:16738548
- MRPL22 (mitochondrial 54S ribosomal protein uL22m MRPL22): null, homozygous diploid, competitive growth PMID:16738548
- MRPS12 (mitochondrial 37S ribosomal protein uS12m MRPS12): null, homozygous diploid, competitive growth PMID:16738548
- RPL36A (60S ribosomal protein eL36 RPL36A): null, homozygous diploid, competitive growth PMID:16738548
- MTM1 (Mtm1p): null, homozygous diploid, competitive growth PMID:16738548
- IBA57 (Iba57p): null, homozygous diploid, competitive growth PMID:16738548
